GO term: MHC class Ib protein complex
Species: Mus musculus
Database: Gene Ontology annotations
Description: A transmembrane protein complex composed of a MHC class Ib alpha chain and, in most cases, an invariant beta2-microglobin chain, and with or without a bound peptide or lipid antigen. Class Ib here refers to non-classical class I molecules, such as those of the CD1 or HLA-E gene families.
Identifier: GO:0032398
Parent terms: is a MHC protein complex
Aspect: cellular component
Evidence codes: IDA direct assay; IEA electronic annotation; ISO sequence orthology

Genes annotated directly (3):
- B2m (beta-2 microglobulin): part of, IEA; ISO
- H2-M3 (histocompatibility 2, M region locus 3): part of, IDA PMID:8464890; ISO
- H2-Q9 (histocompatibility 2, Q region locus 9): part of, IDA PMID:18541714

Genes annotated directly: part of, ISO (15):
H2-D1, H2-K1, H2-L, H2-M10.1, H2-M10.2, H2-M10.4, H2-M2, H2-Q1, H2-Q10, H2-Q2, H2-Q4, H2-Q6, H2-Q7, H2-Q8, H2-T23
